Organism: Homo sapiens
Source: Rat Genome Database disease ontology annotations
Evidence codes: IEP expression pattern

Genes annotated directly (1):
- PLAU (plasminogen activator, urokinase): severity, IEP PMID:20646237

Further genes annotated to more specific terms (18):
- CCL2 (C-C motif chemokine ligand 2)
- CCL7 (C-C motif chemokine ligand 7)
- CCR2 (C-C motif chemokine receptor 2)
- GLI1 (GLI family zinc finger 1)
- GLI2 (GLI family zinc finger 2)
- LOC100507346 (uncharacterized LOC100507346)
- LOC130002131
- LOC130002132
- LOC130002133
- LOC130004614
- PTCH1 (patched 1)
- PTCH2 (patched 2)
- PTH (parathyroid hormone)
- SHH (sonic hedgehog signaling molecule)
- SMAD4 (SMAD family member 4)
- SMO (smoothened, frizzled class receptor)
- SUFU (SUFU negative regulator of hedgehog signaling)
- WBP1L (WW domain binding protein 1 like)

Disease: Jaw Cysts
Saccular lesions lined with epithelium and contained within pathologically formed cavities in the jaw; also nonepithelial cysts (pseudocysts) as they apply to the jaw, e.g., traumatic or solitary cyst, static bone cavity, and aneurysmal bone cyst. True jaw cysts are classified as odontogenic or nonodontogenic.
Identifier: DOID:9004816
Synonyms: Jaw Cyst
Parent terms: is a Jaw Diseases; is a Bone Cysts
Child terms with annotated genes: Odontogenic Cysts (18)
